GO term: phosphoprotein phosphatase activity
Species: Candida tropicalis MYA-3404
Database: Gene Ontology annotations
Description: Catalysis of the reaction: a phosphoprotein + H2O = a protein + phosphate. Together with protein kinases, these enzymes control the state of phosphorylation of cellular proteins and thereby provide an important mechanism for regulating cellular activity.
Identifier: GO:0004721
Synonyms: phosphoprotein phosphohydrolase activity; protein phosphatase activity
Parent terms: is a phosphatase activity; is a catalytic activity, acting on a protein
Child terms with annotated genes: protein serine/threonine phosphatase activity (11); protein tyrosine phosphatase activity (15); protein tyrosine/serine/threonine phosphatase activity (7); MAP kinase phosphatase activity (1)
Aspect: molecular function
Evidence codes: IEA electronic annotation

Genes annotated directly: enables, IEA (6):
- CDC14 (phosphoprotein phosphatase)
- CTRG_05610 (protein serine/threonine phosphatase)
- PHO15 (4-nitrophenylphosphatase)
- PPH21 (phosphoprotein phosphatase 2A catalytic subunit)
- PPT1 (protein serine/threonine phosphatase)
- SSU72 (RNA polymerase II subunit A C-terminal domain phosphatase)

Further genes annotated to more specific terms (25):
- CPP1 (tyrosine/serine/threonine protein phosphatase)
- CTRG_01770 (uncharacterized protein)
- CTRG_02673 (uncharacterized protein)
- CTRG_03237 (phosphatidylinositol-3-phosphatase)
- CTRG_04695 (triacylglycerol lipase)
- CTRG_04870 (tyrosine/serine/threonine protein phosphatase)
- LTP1 (tyrosine protein phosphatase)
- MIH1 (putative tyrosine protein phosphatase)
- OCA1 (putative tyrosine protein phosphatase)
- PPG1 (putative serine/threonine-protein kinase)
- PPS1 (Pps1p)
- PPZ1 (salt homeostasis regulator)
- PTC1 (type 2C protein phosphatase)
- PTC2 (type 2C protein phosphatase)
- PTC4 (type 2C protein phosphatase)
- PTC5 (type 2C protein phosphatase)
- PTC6 (type 2C protein phosphatase)
- PTC7 (type 2C protein phosphatase)
- PTP1 (tyrosine protein phosphatase)
- PTP3 (tyrosine protein phosphatase)
- SIT4 (type 2A-related serine/threonine-protein phosphatase)
- SIW14 (putative tyrosine protein phosphatase)
- TEP1 (putative phosphatidylinositol-3,4,5-trisphosphate 3-phosphatase)
- TPD3 (protein phosphatase 2A structural subunit)
- YVH1 (tyrosine protein phosphatase)
